Organism: Mus musculus
Source: Enrichr library MGI Mammalian Phenotype Level 4 2024
Set type: genes associated with a phenotype
Resource: http://www.informatics.jax.org/

Genes (9):
Il4, Gbp2b, Batf2, Il13, Hmox1, Nkg7, Il27, Ifng, Aqp4

Gene list: Increased Susceptibility To Parasitic Infection Induced Morbidity/Mortality MP:0010750
